Gene set: positive regulation of neuron migration (GO:2001224)
Species: Danio rerio
Database: FishEnrichr library GO Biological Process GeneRIF Predicted zscore
Set type: genes predicted for the term from their co-expression with genes already linked to it

Genes (98):
ajuba, arf5, arhgap1, ascl1a, ascl1b, atoh1a, atp2b1a, atp6v0ca, avp, axin2, barx1, bmp2a, cdk1, cdkn1ca, cnbpb, crabp2a, cyp26b1, dbx1b, dla, dlx1a, dlx2a, dlx3b, dlx4b, dlx5a, dlx6a,
dpy30, ebf2, eif1axb, elocb, en2a, fgf10a, fgf10b, fgf3, foxc1b, fscn2b, gal, gar1, gbx2, gdf6a, get1, gfi1aa, grem2b, hand2, hapln1a, her2, hes1, hey1, hoxd4a, id1, itga8,
kremen1, maptb, mdka, naa10, naca, nanos1, nkx6-2, nmu, npy, nr2f1a, nr2f1b, otol1a, otpb, pax2a, pax9, pbx4, pcdh18b, pcsk5a, pmm2, prdx1, psmd10, ptmab, qkia, rab1ab, rbm24a,
rhoab, rpl22, rpl36, rps19, s100s, selenoh, selenon, sfrp5, six1b, slc17a8, smad1, sox11a, sox21a, sp9, srgap2, tbx2a, tbx2b, tmsb4x, ube2ia, ube2ib, uqcrb, wls, yap1
